# StemCell_Fang09_32genes

Organism: Homo sapiens
Source: GeneSigDB
Tissue: Stem Cell
Study organism: Human
Platform: affy_U133Plus2
Source paper: PMID 19454749, Table21

Table 2. Selected genes down-regulated by hypoxia in human monocyte-derived macrophages in vitro * Genes shown previously to be regulated by NF-?B (or where the gene promoters contain NF-?B binding sites).

Genes (32):
TOMM22 NME1 ST3GAL5 PLA2G15 ST6GAL1 TLR4 CD36 PDHB MRPL3 LSM7 RASGRP3 PRDX6 TNFSF13B RTN3 PECAM1 HLA-DMB EPAS1 SLC17A5 PRCP HIF1A TFRC CAT TCEAL4 PEPD ACAT1
MAPRE2 SRM POLE3 VCL CTSC SPARC PSEN2
